flavin adenine dinucleotide binding
Xenopus laevis, Gene Ontology annotations

Binding to FAD, flavin-adenine dinucleotide, the coenzyme or the prosthetic group of various flavoprotein oxidoreductase enzymes, in either the oxidized form, FAD, or the reduced form, FADH2.

Identifier: GO:0050660
Synonyms: FAD or FADH2 binding; flavine-adenine dinucleotide binding
Parent terms: is a nucleotide binding; is a anion binding
Child terms with annotated genes: FAD binding (19)
Aspect: molecular function
Evidence codes: IEA electronic annotation

Genes annotated directly: enables, IEA (55):
- acad10.L (acyl-CoA dehydrogenase family member 10 L homeolog)
- acad11.L (acyl-CoA dehydrogenase family member 11 L homeolog)
- acad8.L (acyl-CoA dehydrogenase family member 8 L homeolog)
- acad9.S (acyl-CoA dehydrogenase family member 9 S homeolog)
- acadl.L (acyl-CoA dehydrogenase long chain L homeolog)
- acadm.L (acyl-CoA dehydrogenase medium chain L homeolog)
- acadm.S (acyl-CoA dehydrogenase medium chain S homeolog)
- acads.L (acyl-CoA dehydrogenase short chain L homeolog)
- acadsb.L (acyl-CoA dehydrogenase short/branched chain L homeolog)
- acadvl.L (acyl-CoA dehydrogenase very long chain L homeolog)
- acox1.L (acyl-CoA oxidase 1, palmitoyl L homeolog)
- acox1.S (acyl-CoA oxidase 1, palmitoyl S homeolog)
- acox2.L (acyl-CoA oxidase 2, branched chain L homeolog)
- agps.L (alkylglycerone phosphate synthase L homeolog)
- aox1.S (aldehyde oxidase 1 S homeolog)
- aox3.L (aldehyde oxidase 3 L homeolog)
- chdh.L (choline dehydrogenase L homeolog)
- coq6.L (coenzyme Q6 monooxygenase L homeolog)
- coq6.S (coenzyme Q6 monooxygenase S homeolog)
- d2hgdh.S (D-2-hydroxyglutarate dehydrogenase S homeolog)
- dhcr24.L (24-dehydrocholesterol reductase L homeolog)
- dhcr24.S (24-dehydrocholesterol reductase S homeolog)
- dld.L (dihydrolipoamide dehydrogenase L homeolog)
- dld.S (dihydrolipoamide dehydrogenase S homeolog)
- dus1l.L (dihydrouridine synthase 1-like L homeolog)
- dus1l.S (dihydrouridine synthase 1-like S homeolog)
- dus2.L (dihydrouridine synthase 2 L homeolog)
- dus3l.L (dihydrouridine synthase 3-like L homeolog)
- dus4l.L (dihydrouridine synthase 4-like L homeolog)
- etfa.L (electron transfer flavoprotein subunit alpha L homeolog)
- etfa.S (electron transfer flavoprotein subunit alpha S homeolog)
- fmo2.L (flavin containing dimethylaniline monooxygenase 2 L homeolog)
- fmo3.L (flavin containing dimethylaniline monoxygenase 3 L homeolog)
- fmo5.2.L (flavin containing dimethylaniline monoxygenase 5 gene 2 L homeolog)
- fmo5.2.S (flavin containing dimethylaniline monoxygenase 5 gene 2 S homeolog)
- fmo5.L (flavin containing dimethylaniline monoxygenase 5 gene 1 L homeolog)
- gcdh.L (glutaryl-CoA dehydrogenase L homeolog)
- gsr.L (glutathione reductase L homeolog)
- kdm1a.L (lysine (K)-specific demethylase 1A L homeolog)
- kdm1b.L (lysine (K)-specific demethylase 1B L homeolog)
- ldhd.L (lactate dehydrogenase D L homeolog)
- MGC147631.L (acyl-CoA dehydrogenase (3J649) L homeolog)
- ndor1.L (NADPH dependent diflavin oxidoreductase 1 L homeolog)
- nos1.L (nitric oxide synthase 1 L homeolog)
- nos2.L (nitric oxide synthase 2 L homeolog)
- nos2.S (nitric oxide synthase 2 S homeolog)
- nos3.L (nitric oxide synthase 3 L homeolog)
- pipox.L (pipecolic acid oxidase L homeolog)
- por.L (P450 (cytochrome) oxidoreductase L homeolog)
- por.S (P450 (cytochrome) oxidoreductase S homeolog)
- sdha.L (succinate dehydrogenase complex subunit A, flavoprotein (Fp) L homeolog)
- sdha.S (succinate dehydrogenase complex subunit A, flavoprotein (Fp) S homeolog)
- sqle.L (squalene epoxidase L homeolog)
- sqle.S (squalene epoxidase S homeolog)
- txnrd3.L (thioredoxin reductase 3 L homeolog)

Further genes annotated to more specific terms (7):
mical2.L, dao.L, ero1a.L, ddo.L, mical2.S, acox3.L, acoxl.L
